# AMDHD2

Organism: Homo sapiens
Source: miEAA, miRTarBase mature

microRNAs (19):
- hsa-miR-1224-3p
- hsa-miR-1260a
- hsa-miR-1260b
- hsa-miR-139-3p
- hsa-miR-26b-5p
- hsa-miR-3680-5p
- hsa-miR-3922-5p
- hsa-miR-4254
- hsa-miR-4267
- hsa-miR-4308
- hsa-miR-4690-3p
- hsa-miR-4786-5p
- hsa-miR-483-3p
- hsa-miR-5685
- hsa-miR-6736-3p
- hsa-miR-6793-3p
- hsa-miR-6856-3p
- hsa-miR-7113-3p
- hsa-miR-7844-5p
